# PDX1 (pancreatic and duodenal homeobox 1)

Organism: Homo sapiens
Source: ChEA3, ARCHS4 co-expression library
Content: the 300 genes whose expression follows the factor's most closely across public RNA-seq samples

Co-expressed genes (300):
ERO1B, CASR, PCSK1, HADH, PLCXD3, CHGA, G6PC2, INS, GAD2, ABCC8, NKX6-3, SLC30A8, MAFA, SCGN, INSM1, PTPRN, NKX6-1, ACVR1C, KCNK16, GNAS, IAPP, CPE, SCG3, VWA5B2, ENTPD3,
FFAR1, PAM, PFKFB2, RAP1GAP2, GCK, EDARADD, SYT7, PLAGL1, UCN3, TPD52, MYO3A, TMOD1, NKX2-2, NPTX2, ADCYAP1, PAX6, SYT13, PAPSS2, WSCD2, GLP1R, HEPACAM2, INS-IGF2, SEC11C, TUSC3, ERICH5,
ELAPOR1, SURF4, FXYD2, NEUROD1, SLC7A8, SSTR3, RAB3B, ISL1, FAM222A, PARM1, BMP5, CHGB, STX1A, PCSK1N, EPCAM, RFX6, PCSK2, RPH3AL, SCG5, TMEM200A, TMEM59, TNFRSF21, QPCT, ATP2A3, ANXA10,
ENPP5, CHST9, SHISAL2B, FAM174B, BTBD3, NR0B1, LRP11, MNX1, PTPRN2, WNT4, CDC50B, ENPP2, TMEM63C, TMEM179, CACNA2D1, GLIS3, VIL1, SCG2, TMED6, PTPN3, RRAGD, SIM1, DNAJC12, MYO1D, ISX,
HMGCLL1, ACLY, TMEM37, SLC7A2, EDN3, SLC2A13, RNF128, PPP1R1A, SST, SAMD5, MAFB, SCARB2, WFS1, CDH22, NOL4, MLXIPL, FAM167A, TUNAR, SUSD4, KIF3B, HOOK1, PCSK9, FOXA2, CELF3, MAN1A1,
CYP2U1, RASSF6, GCH1, FGF8, KCNK3, ST8SIA3, MTUS2, RIMBP2, MRAP2, MEIS2, GOLM2, DPP6, CADPS, FFAR4, KIF12, NEURL1, KCNJ11, ASF1B, TTC39A, TMPRSS6, PPL, RAI2, ARL1, ALG2, ANXA7,
SLC16A12, CAPN13, TMX4, OXGR1, ASB9, DEUP1, TVP23B, FOXP4, RASA4, BEX1, TSPYL1, CABP7, LMBRD1, ARFGEF3, RXRG, LRFN2, CFC1B, TOM1L1, FAM47E-STBD1, GPR142, ZDHHC2, DNAJB9, CFTR, C2CD4A, KCNB2,
SEC24D, NUDT9, KAT7, NR1D1, PALS2, ANXA4, MXRA7, SYNGR4, OTULINL, RBP4, MTMR7, SERINC1, SLC29A1, CNGA3, SLC25A34, RGL3, TNFRSF11A, SSR4, FXYD6-FXYD2, CPEB1, PLEKHA6, DACH2, IL20RA, KCNMB2, SPINT2,
SLC6A17, KCNMA1, CNTN1, SRPRA, ROBO2, RASA4B, GIPR, EEIG1, SERTAD4BP, CREB3L2, SLC34A3, ELMO1, RASGRF1, UNC13A, PRUNE2, A1CF, CADM1, SAR1B, KCNK17, RIN2, DNAJC3, SSTR1, SSR1, GFPT1, ABCA5,
PTPN20, DSP, ANGEL1, ANKRD65, CMTM8, CYP51A1, RCAN3, CD99, DSTN, TENM3, KDF1, RBM47, CNTN4, ACVR1B, TMED10, ENPP4, FADS2, CACFD1, GLRA1, SH3GL2, KIRREL2, MGAT4A, ICA1, ST18, RASD1,
TSPAN2, CD46, FNDC3A, SYT16, CHRNB2, DYNLT3, CDK5R2, CACNA1D, ABHD3, MANEAL, ERLN, RGS9, PCBD1, USH1C, NPC1L1, THAP5, VWA5A, ATP6V1D, DUSP26, PTEN, RNF6, SVOP, WASL, FAAH2, KLHL42,
EEF1A1P31, GNG4, RNF224, SPINT1, PTGDR2, SOWAHA, TGOLN2, TTC8, ATP6AP2, SEZ6L2, IDS, RTL5, AKAIN1, TSHZ1, CACNA1H, AMACR, NEURL3, SLC9D1, GCNT4, CDH1, DCDC2, CLDN1, UNC80, VWA7, FICD
